Gene list: Rapidly Progressive
Species: Homo sapiens
Database: Harmonizome dataset DisGeNET Gene-Phenotype Associations
Link: https://www.disgenet.org/browser/0/1/0/C1838681
Set type: phenotype
Association: gene-phenotype associations curated from genetic association studies
Measurement: genetic association by data aggregation from genome-wide association and other genetic association studies

Genes (38):
ARHGDIA, ATP13A2, BAG3, C9orf72, CHMP2B, COQ6, CRYAB, CSF1R, DCTN1, DNAJC5, DNAJC6, DYSF, EPM2A, FHL1, GDAP1, GRN, HLA-DQB1, LYRM7, MFSD8, NAXE, NHLRC1, NPHS1, NPHS2, NR1H4, PANK2,
PEX10, PLA2G6, PLEC, PLEKHG5, PNKP, POLG, PRNP, PSEN1, SCARB2, SFTPB, SGCG, SNCA, TARDBP
